SKELETAL MUSCLE
Homo sapiens, Enrichr library TISSUES Curated 2025

Set type: genes or proteins expressed in a tissue or cell type
Resource: https://tissues.jensenlab.org/Search

Genes (549):
AATF, ABCA10, ABCC5, ACADSB, ACO2, ACTA1, ACTA2, ACTN2, ACTN3, ACTR2, ADHFE1, ADSL, AK1, AKAP13, ALPK2, AMOTL1, ANGPTL3, ANK1, ANKRD1, ANKRD2, ANKRD23, ANKRD9, ANO5, ANXA3, AP4B1,
APCS, APOA1, APOA2, APOBEC2, APOC2, AQP7, ARHGAP29, ART3, ASB10, ASB12, ASB5, ATP1B4, ATP2A1, ATP2B1, ATP2B4, ATP5MK, ATP6V1G1, ATP8A1, ATRAID, BAD, BAZ2B, BCL6, BCL7B, BCL7C, BIN1,
BLVRA, BPIFA1, BPIFB1, BPNT1, BROX, BZW2, C4BPB, CA3, CACNA1S, CACNB1, CACNG1, CACYBP, CALML6, CAMK2B, CASQ1, CASQ2, CAV3, CCDC28B, CCDC32, CCDC85B, CCN5, CD247, CD36, CD63, CD99L2,
CDH15, CECR2, CELF1, CFH, CFHR1, CFL2, CGRRF1, CHMP2A, CHRNA10, CIART, CLCN4, CLDN10, CLPP, CLPX, CLTCL1, CMBL, CMSS1, CMYA5, CNST, COLQ, COPS2, COQ10A, COQ3, COQ8A, COX18,
COX4I1, COX6B1, COX7A1, COX7C, CPB2, CPT1B, CRHR2, CRNN, CRYAB, CSRP3, CTC1, CUTC, CXCL13, CYSTM1, DAG1, DBNDD2, DCAF5, DCLRE1C, DCUN1D5, DES, DFFA, DGKZ, DHRS4, DHRS7, DNAJB11,
DNMBP, DNTTIP1, DOCK5, DOK4, DOK5, DTNB, DUSP13A, DYNLT1, DYRK3, DYSF, ECH1, EIF1AD, EIF3B, EIF3J, EIF3K, EIF4A2, EIF6, ENO3, ERAP2, ESRRG, ETFB, ETFRF1, EXOC4, EYA4, FABP3,
FAM50A, FBF1, FBXO32, FCHO2, FEM1C, FGG, FHL2, FILIP1, FILIP1L, FKBP3, FLII, FLNB, FLNC, FMO4, FNIP1, FRG1, FUNDC2, FYCO1, GAMT, GAS2, GCN1, GCSH, GEMIN2, GGCT, GRB10,
GSTA4, GSTM4, GSTO2, GSTZ1, GYG1, H2AZ1, HACD1, HADH, HADHB, HAUS1, HAX1, HBB, HEXIM2, HJV, HMGCL, HOOK2, HRC, HSPB1, HSPB6, HTN1, HTN3, IDI2, IFRD2, IGFN1, ILRUN,
ING3, INMT, INO80C, IRS1, ITGA7, ITGB1, ITGB1BP2, ITGB3, ITGB6, JSRP1, KALRN, KCNA3, KCNA4, KCNIP2, KCNJ12, KCTD20, KHSRP, KLHL38, KLHL41, LCMT1, LCOR, LDB3, LEPROT, LLPH, LMOD2,
LMOD3, LRRC39, LRRFIP2, LSMEM1, MAGED2, MAMSTR, MAP2K6, MAP2K7, MAP3K4, MAP4K3, MAPK12, MAPK6, MAPKBP1, MB, MCCC1, MECP2, MEF2A, MEF2B, MEF2C, MEMO1, MFAP5, MID1IP1, MIER1, MIF4GD, MIPOL1,
MLF1, MMADHC, MPC1, MPHOSPH6, MRPL30, MRPL37, MRPL46, MRPL49, MRPS7, MRRF, MS4A6A, MSS51, MSTN, MTMR6, MUSTN1, MYBPC1, MYBPC2, MYBPH, MYF5, MYF6, MYH1, MYH13, MYH2, MYH3, MYH4,
MYH7, MYH8, MYL1, MYL12A, MYL2, MYL3, MYL4, MYL6B, MYLK2, MYO10, MYO18B, MYOD1, MYOG, MYOM1, MYOM2, MYOM3, MYOT, MYOZ2, MYPN, NAE1, NANOS1, NCAM1, NCOA1, NDUFA5, NDUFA6,
NDUFA9, NDUFAB1, NECAB3, NEU3, NEURL2, NFATC3, NFIA, NFU1, NGDN, NIFK, NIPSNAP3B, NMD3, NNT, NOL6, NPEPPS, NR1D1, NR4A1, NR4A3, NRP1, NSA2, NSMCE2, NSMCE3, NUDT6, ORM2, P2RX6,
PALMD, PALS1, PANK1, PARP8, PARVB, PATL1, PCBD2, PCGF5, PCMTD1, PCNA, PCNX4, PDE11A, PDE4DIP, PDE5A, PDE7A, PDLIM3, PFKFB3, PGA4, PGM1, PHKG1, PHTF2, PIK3R1, PKIA, PLA2G4C, PLAAT1,
PLGLB1, PLGLB2, PLXNA1, PLXNA2, PLXNA3, PMM1, POLR1H, POLR2C, POLR3GL, POPDC3, POU5F1, POU5F2, POU6F1, PPA2, PPARGC1A, PPDPFL, PPM1G, PPP1CC, PPP1R1C, PPP1R3A, PRADC1, PRDX3, PREX2, PRICKLE1, PRKAA2,
PRKAG3, PRKCSH, PRKN, PRRC1, PSMA6, PSMB5, PSMC5, PSME4, PSMG2, PTP4A3, PTPN21, PTPRU, PWP1, RAB34, RABGGTB, RASIP1, RBM8A, RCAN3, REXO2, RGS1, RNF13, RNF138, RNF144B, RORC, RPL36AL,
RPL4, RPP38, RPS6KA3, RRAD, RTN4, RYR1, RYR3, S100A8, SCHIP1, SCN1B, SCN4A, SCN7A, SDE2, SDHC, SDHD, SEC11A, SEH1L, SELENOW, SF3B3, SFPQ, SGCA, SGCB, SGCD, SGCZ, SGF29,
SH3GLB1, SH3GLB2, SHISA4, SHOX, SIMC1, SLC16A12, SLC19A2, SLC24A3, SLC25A26, SLC25A3, SLC2A3, SLC2A4RG, SLC31A1, SLC36A4, SLC41A1, SLC4A4, SLC4A7, SLC7A2, SLFN11, SLIRP, SLN, SMIM20, SMN1, SMN2, SMPX,
SMYD1, SNAP25, SNRPA1, SNTB1, SOCS3, SORBS1, SPRR3, SPTB, SPTBN1, SRL, SRPK3, SSB, SSPN, SSU72, STAC3, STX4, SUCLG1, SYNE1, SYNM, SYNPO, SYNPO2, SYPL2, TACC1, TACC2, TATDN1,
TBX1, TCAP, TCF12, TEX2, THRSP, TIMM17A, TIMM44, TINAGL1, TLN2, TM9SF3, TMED10, TMEM101, TMEM150A, TMEM187, TMEM230, TMEM52, TMOD4, TMX3, TNKS2, TNMD, TNNC2, TNNI1, TNNI2, TNNI3, TNNT1,
TNNT3, TP53BP1, TP63, TPD52L1, TPI1, TPM3, TRAPPC3, TRDN, TRIM55, TRIM63, TRIM7, TSPAN32, TTR, TUBA8, TUT7, TVP23B, TXLNA, TXLNB, UBA6, UBE2D1, UBE2Z, UBE4B, UBFD1, UCP2, UCP3,
UGP2, UNC13D, UROD, USO1, USP45, UTP11, VAMP1, VDAC1, VGLL2, VIT, VLDLR, WWTR1, XIRP1, XIRP2, XPO4, YAF2, YIPF7, YTHDF3, ZC3H7A, ZCCHC2, ZNF106, ZNF114, ZNF471, ZNF581
